negative regulation of transferase activity
Homo sapiens, Harmonizome dataset GO Biological Process Annotations 2023

Any process that stops or reduces the rate of transferase activity, the catalysis of the transfer of a group, e.g. a methyl group, glycosyl group, acyl group, phosphorus-containing, or other groups, from a donor compound to an acceptor. (Gene Ontology, GO_0051348)

Link: http://amigo.geneontology.org/amigo/term/GO_0051348
Set type: biological process
Association: gene-biological process associations from curated gene annotations
Measurement: association by literature curation

Genes (38):
- NPRL2 (NPR2 like, GATOR1 complex subunit)
- PIF1 (PIF1 5'-to-3' DNA helicase)
- TERF1 (telomeric repeat binding factor 1)
- BUB1B (BUB1 mitotic checkpoint serine/threonine kinase B)
- DTX3L (deltex E3 ubiquitin ligase 3L)
- PRDX3 (peroxiredoxin 3)
- TP53 (tumor protein p53)
- CDKN1B (cyclin dependent kinase inhibitor 1B)
- FBXO5 (F-box protein 5)
- GDF1 (growth differentiation factor 1)
- LIMK1 (LIM domain kinase 1)
- HNRNPU (heterogeneous nuclear ribonucleoprotein U)
- BUB3 (BUB3 mitotic checkpoint protein)
- EIF4A2 (eukaryotic translation initiation factor 4A2)
- TINF2 (TERF1 interacting nuclear factor 2)
- BAG5 (BAG cochaperone 5)
- PINX1 (PIN2 (TERF1) interacting telomerase inhibitor 1)
- MEN1 (menin 1)
- PARK7 (Parkinsonism associated deglycase)
- SMAD7 (SMAD family member 7)
- ERCC4 (ERCC excision repair 4, endonuclease catalytic subunit)
- SRC (SRC proto-oncogene, non-receptor tyrosine kinase)
- CDKN1C (cyclin dependent kinase inhibitor 1C)
- PNKP (polynucleotide kinase 3'-phosphatase)
- IRS2 (insulin receptor substrate 2)
- XRCC1 (X-ray repair cross complementing 1)
- GSK3B (glycogen synthase kinase 3 beta)
- GSK3A (glycogen synthase kinase 3 alpha)
- MAPT (microtubule associated protein tau)
- ABL1 (ABL proto-oncogene 1, non-receptor tyrosine kinase)
- INPP5K (inositol polyphosphate-5-phosphatase K)
- ZFP36 (ZFP36 zinc finger CCCH-type)
- POT1 (protection of telomeres 1)
- MAD2L1 (mitotic arrest deficient 2 like 1)
- CDC20 (cell division cycle 20)
- BANF1 (barrier to autointegration nuclear assembly factor 1)
- MYCNOS (MYCN opposite strand)
- PHPT1 (phosphohistidine phosphatase 1)
